Organism: Homo sapiens
Source: ChEA3 tissue library, liver
Content: genes co-expressed with the factor in samples of this tissue

Co-expressed genes (300):
TAF1D, CTC1, CSKMT, SCAND3, RBMX, NOP56, EIF4A2, CCAR1, SNHG32, DKC1, HINT3, FSD2, GNL3, RPL23A, ZNF75A, UBAP2, NPM1P14, TMC5, SETP5, ADCY9, HES7, CCNL1, RP11-701H24.9, RPL21, BLTP3A,
NOP58, NDUFS7, TMEM107, COX7C, RANBP1, RABGGTB, FCGR2A, ZNF638, C19orf48P, RACK1, RPL17, RPL3, PHB2, DDX39B, TRIM72, ZMYM2, UST, PPIL6, PCNX2, ZNF688, HMGN1P14, SPPL2B, RNASEH2B, TRO, RP11-358L22.2,
PPM1N, MYOG, MTHFD2P1, RP11-43P5.1, RP5-994D16.11, DCUN1D3, CEP83, SENP2, GPR85, RPS2P45, ADRB1, CACNA1A, EYA1, LLNLF-187D8.1, RP11-618P17.4, BCDIN3D, EFR3B, RP11-93O17.2, SYT14, GCM1, ZNF66, CD3G, RPS3AP46, RPGRIP1, CELF5,
UBTFL9, LRRC37A, FAM110D, CDKL1, CSF2RA, DNAJB5P1, CTD-2062F14.2, LMO3, PCDHB1, DCLRE1C, GBP1P1, ZNF284, CNR2, SERAC1, ELAVL3, AC004386.4, GPATCH2, GRIA4, CPEB1, ALG14, CTD-2554C21.1, C19orf44, RP11-154D6.2, GDPGP1, RP11-820K3.2,
RPL32, SCUBE1, AC091493.1, TIAL1, FBXL17, MAGED4, RP11-112L18.1, KXD1, FGF8, RP11-540D14.8, RP5-928E24.4, TOX4, EMX2, MYO3B, ZNF268, RP11-350G24.2, USF1, WDR74, ZNF652, RP11-113I24.1, H4C2, ZNF333, ZNF70, SCRG1, GABBR2,
RSRC1, OR7E148P, KIAA1210, FAM76A, SNHG33, RP11-354K4.1, MIMS1, H4C16, ZDHHC15, CNKSR2, TRIML2, RBM14-RBM4, NEK8, RAD52, CDC42SE1, C12orf57, MSX1, KIF3B, PIGX, PARD6B, HNRNPA1P12, PGBD4, EMC3-AS1, AC003002.6, DPP6,
WNT3, SYCP3, UBTFL11, PDGFRL, RP1-232L22__B.1, ARHGAP44, MAB21L1, CBLIF, SLC30A7, CHST5, RP11-451G4.2, OR7E55P, RP11-435I10.5, LNP1, FAM110B, RNASEH1, RP11-503N18.5, SLU7, RP1-317E23.6, MIR9-1HG, UBE4B, SLC25A48, ZNF280B, ZNF100, FTH1P10,
CYCSP35, GDAP2, ZNF527, PLAG1, SUZ12P1, ZSWIM1, SLC60A2P1, TIMM50, HAUS6P3, RPS8, SLC26A4, RPL7AP64, EIF4A1, KLLN, HTATSF1P1, STAG2, BAG4, SFI1, DNAJB12, IL5RA, RAD54L2, EEF1A1P2, SAMD13, WBP1, RP11-537I16.2,
RHD, AAK1, CYP2T3P, SIAE, RIPPLY3, NMD3, KB-1592A4.16, RP11-146N23.1, RP11-529H22.1, DDX10P2, ZNF578, BROX, PDGFA, GRM3, TRIM41, AP3B2, TNFSF13B, WDR36, CD47, RP5-1106H14.1, PDSS1P1, RP11-584P21.4, SPATA17, UBQLN4P1, RP11-344N17.6,
ERCC4, TPI1P3, TBR1, AC008686.1, TNFRSF13C, FTH1P11, RP11-290H9.2, SHOX, DDX43P1, NXPE1, RBMXL3, RP11-346J10.3, RAD51C, TTC16, RP11-308D16.1, RP11-451O18.1, ABCB5, FAF2P1, ZNF26, CRB1, RP11-185O21.1, FGF18, MRPL37P1, KCNJ3, ERHP1,
CCR4, RP5-1121H13.1, MAPK6P4, PSG2, FKBP9P1, KCNJ13, EXPH5, MTCYBP15, RP11-54I5.1, ATP5PBP7, GNPTAB, FABP2, CFAP157, SUMO2P6, KB-1980E6.2, PDCD6IPP1, ZSCAN23, RP11-708H21.1, SLC38A6, TNRC6B, RP11-340I6.6, AC104297.1, AC009506.2, C10orf67, ZNF546,
SRGAP2B, NAMPTP1, KLHL30, KAT7, CEP152, RPL34P18, KRTAP5-4, DBX1, DAAM1, INTS6, GXYLT1P6, EIF1AXP2, ANKRD13D, MON1B, RP3-472M2.2, RPL7P21, RP11-420K10.1, RP3-425C14.7, H3C6, SBNO1, AC136616.1, MMACHC, CTD-2033A16.2, RIN2, RP11-612J15.3

Transcription factor: CDC5L (cell division cycle 5 like)
